Organism: Homo sapiens
Source: ChEA3 tissue library, circulatory
Content: genes co-expressed with the factor in samples of this tissue

Co-expressed genes (300):
HOXA9, HOXA10, HHEX, MEX3A, ERG, HOXA7, TAMALIN, PRXL2A, APEX2, HOXA11, TRAF7, HOXD4, GPR143, NOS3, ZCCHC3, FAM78A, HOXA4, ECSCR, SLC29A1, SOX4, PROCR, ALDH1A2, NXN, BEND7, FGD5,
CLEC14A, BEX4, PRICKLE1, TIE1, PIR, LYL1, BMX, SHROOM2, CAVIN2, PRCP, ESAM, MYRIP, IGF2BP1, ZFTA, SKAP2, HOXB7, ZSCAN16, WSCD1, HOXA6, RBMX, HOXA5, SIPA1, TCN2, ARAP3, RGS12,
SHE, E2F8, MAP3K11, SOX18, MFNG, BLMH, PALMD, MAML3, PLPP4, PBX2, TMSB4Y, MARCKSL1, MDFI, DMTN, FLI1, FAM43A, MTUS1, RPL3, ZNF521, GBGT1, C17orf58, SNCA, ZNF496, F11R, ADCY4,
KIF26A, PARVB, C1QTNF4, RGL2, CSNK2A2, EPHB4, TAL1, RPL15, MAPRE2, C1orf115, TBX1, EPHB2, PURG, NNAT, CASP6, JAG2, HOXD8, CTCF, SOX7, REPIN1, FAM174B, RHOJ, UBE2R2, RASIP1, SLC45A3,
TRIM47, ELK3, SPINK5, TSPAN18, GATA2, FRAT1, PRICKLE4, CDH5, MTA1, MDK, FAM124B, CCM2L, NUDT14, DDB2, GNAI2, CCDC88C, ZMYND8, NHSL2, ST13, RNASE1, DAB2IP, PECAM1, CASP7, CCNJL, GIMAP1,
ICAM2, PLCG1, AC009336.19, ADAM15, DIPK1B, DGLUCY, HOMER3, MMRN2, KLHL13, BRD3, CCNJ, TMEM39B, PPM1F, ARHGEF15, HOXB4, RAB15, HOXB3, LRRC70, SEMA6C, ZCCHC18, TIPE1, HIP1R, LAP3P2, C20orf96, ING4,
RPL14, RPS3, C1QTNF5, STMN1, NOS1AP, SUGT1P1, PRR29, ISL1, GMPR, EFCC1, BMP6, CMIP, INKA1, COL18A1, THEM6, EMCN, FRMD4B, CTBP2, RP11-12M9.3, SH2B3, NARF, TM4SF1, RPL10, TLE2, C1orf226,
INPP5D, MAP3K3, GIMAP2, WWTR1, NONO, LDB2, SPNS2, FRAT2, CYRIA, BCL6B, VAMP5, GNG11, EIF3L, KLHL4, TAOK2, RPS8, TLE3, RP11-506K19.1, TRIM5, ARVCF, ANP32A, CDH24, RP11-778D9.4, CRACDL, MAP4K2,
TEAD2, RP11-864I4.1, MATCAP1, CLDN7, TMEM255B, INPP1, PRPSAP1, BFSP1, RAB3D, NYNRIN, PRKAR1B, NBEAL2, MOV10, LATS2, MANSC1, THRAP3, PLD2, CRIP2, CNRIP1, ZNF74, NINL, NUP62, FBLIM1, GIT1, ZC4H2,
EXOC6, TMEM109, PIK3C2B, ABI3, GAPDHP63, PPIAP31, WWC3, S100A16, HAUS4, GRAP, NFATC1, ARRB1, S1PR1, THSD1, ADAMTS18, PRKCE, RP11-133K1.1, EDN1, CALCRL, CYYR1, NSMCE4A, HTR1B, EPS8L1, XRCC1, FCGRT,
ADAMTS7P1, HIP1, SPAAR, SMARCE1, CYTH2, ZNF358, GDPD5, DEAF1, IPO11, SMARCA4, TMEM88, STAU1, NRM, FBXL19, USP48, TMCC3, DDAH2, RPSAP9, XRCC5, TCF3, NR2F2, RPL3P7, INTS9, CTTNBP2NL, ARG2,
DOCK6, SELENON, ORAI2, APEX1, SMARCC2, ZNF618, TRIAP1, EML3, TMSB4X, TGM2, RPL12P35, LIMD2, RTL10, GATA3, FIGNL2, AC255361.1, HMG20A, EFNB2, ZBTB39, GNPDA1, RPL13A, VWF, RAPGEF1, MRPL45, RPS2P48

Transcription factor: HOXA2 (homeobox A2)
